GO term: Sid2-Mob1 complex
Species: Candida albicans SC5314
Database: Gene Ontology annotations
Description: A protein complex that contains a protein kinase (Sid2 in S. pombe) and its regulatory subunit (Mob1). The Sid2p-Mob1p kinase complex is a component of the septation initiation network in fission yeast (called the mitotic exit network in S. cerevisiae) and is required for cytokinesis. The analogous complex in S. cerevisiae is called Dbf2p-Mob1p complex.
Identifier: GO:0034973
Synonyms: Dbf2p-Mob1p complex; Sid2-Mob1 kinase complex; Sid2p-Mob1p complex
Parent terms: is a protein-containing complex; part of cytoplasm
Aspect: cellular component
Evidence codes: IBA biological aspect of ancestor

Genes annotated directly (1):
- DBF2 (serine/threonine-protein kinase): part of, IBA
